microRNA set: vascular endothelial growth factor receptor binding (GO:0005172)
Species: Mus musculus
Database: miEAA, GO Annotations indirect mature

microRNAs (26):
mmu-miR-106a-5p, mmu-miR-126a-3p, mmu-miR-142a-3p, mmu-miR-146a-5p, mmu-miR-150-5p, mmu-miR-15a-5p, mmu-miR-16-5p, mmu-miR-17-3p, mmu-miR-17-5p, mmu-miR-20a-5p, mmu-miR-20b-5p, mmu-miR-29b-3p, mmu-miR-3102-5p, mmu-miR-329-3p, mmu-miR-340-5p, mmu-miR-362-3p, mmu-miR-381-3p, mmu-miR-466d-5p, mmu-miR-466f-3p, mmu-miR-466i-3p, mmu-miR-466i-5p, mmu-miR-466k, mmu-miR-466l-5p, mmu-miR-499-5p, mmu-miR-539-3p,
mmu-miR-93-5p
